# Podocyte precursor, Fetal kidney

Organism: Homo sapiens
Source: CellMarker 2.0
Tissue: Fetal kidney
Condition: normal

Marker genes (4):
- C17orf58 (chromosome 17 open reading frame 58): experiment (PMID 30789893)
- IL1R1 (interleukin 1 receptor type 1): experiment (PMID 30789893)
- OLFM3 (olfactomedin 3): experiment (PMID 30789893)
- PPIB (peptidylprolyl isomerase B): experiment (PMID 30789893)

Papers: Single-cell transcriptomics reveals gene expression dynamics of human fetal kidney development. PLoS biology 2019 (PMID 30789893)
